astral microtubule depolymerization
Saccharomyces cerevisiae S288C, Gene Ontology annotations

The removal of tubulin heterodimers from one or both ends of an astral microtubule. An astral microtubule is any of the spindle microtubules that radiate in all directions from the spindle poles and are thought to contribute to the forces that separate the poles and position them in relation to the rest of the cell.

Identifier: GO:0060172
Parent terms: is a microtubule depolymerization; is a astral microtubule organization
Aspect: biological process
Evidence codes: IBA biological aspect of ancestor

Genes annotated directly (1):
- STU1 (Stu1p): involved in, IBA
